Organism: Bos taurus
Source: Gene Ontology annotations
Aspect: biological process
Evidence codes: IBA biological aspect of ancestor; IEA electronic annotation; ISS sequence or structural similarity

Genes annotated directly (5):
- LFNG (LFNG O-fucosylpeptide 3-beta-N-acetylglucosaminyltransferase): involved in, ISS; IBA; IEA
- GALNT11 (polypeptide N-acetylgalactosaminyltransferase 11): involved in, IBA
- NLE1 (notchless homolog 1): involved in, IBA
- SYNJ2BP (synaptojanin 2 binding protein): involved in, ISS
- LLGL1 (LLGL scribble cell polarity complex component 1): involved in, IBA

Genes annotated directly: involved in, IEA (6):
- POFUT1 (protein O-fucosyltransferase 1)
- PRAG1 (PEAK1 related, kinase-activating pseudokinase 1)
- ADAM10 (ADAM metallopeptidase domain 10)
- RFNG (RFNG O-fucosylpeptide 3-beta-N-acetylglucosaminyltransferase)
- MFNG (MFNG O-fucosylpeptide 3-beta-N-acetylglucosaminyltransferase)
- DTX3 (deltex E3 ubiquitin ligase 3)

Further genes annotated to more specific terms (37):
AAK1, ARRB1, ARRDC1, BEND6, BMP2K, CBFA2T2, CCNC, CDK3, DLK1, DLK2, DLL3, ENHO, GATA5, HES1, HEY1, HIF1AN, IL6ST, ITGB1BP1, JAG1, KCTD1, MESP1, MMP14, MRPL4, NRARP, POGLUT1,
RHBDF2, RITA1, ROBO2, SRC, STAT3, TCIM, TM2D2, TP63, TSPAN14, WNT1, YAP1, YTHDF2

GO term: regulation of Notch signaling pathway
Any process that modulates the frequency, rate or extent of the Notch signaling pathway.
Identifier: GO:0008593
Synonyms: regulation of N signaling pathway; regulation of N signalling pathway; regulation of Notch signalling pathway
Parent terms: is a regulation of signal transduction
Regulates: regulates Notch signaling pathway
Child terms with annotated genes: negative regulation of Notch signaling pathway (18); positive regulation of Notch signaling pathway (20)
